Organism: Rattus norvegicus
Source: miRDB v6.0
Method: targets predicted by MirTarget, scored from 50 to 100; a score above 80 is most likely real

Predicted targets, score 80 to 90 (85):
- Zfyve27 (zinc finger FYVE-type containing 27)
- Tmem165 (transmembrane protein 165)
- Zmynd11 (zinc finger, MYND-type containing 11)
- Map3k2 (mitogen activated protein kinase kinase kinase 2)
- Lmod2 (leiomodin 2)
- Ccr6 (C-C motif chemokine receptor 6)
- Elmo1 (engulfment and cell motility 1)
- Chlsn (cholesin)
- Scyl3 (SCY1 like pseudokinase 3)
- Scn9a (sodium voltage-gated channel alpha subunit 9)
- Ccdc43 (coiled-coil domain containing 43)
- Cd53 (Cd53 molecule)
- Gbe1 (1,4-alpha-glucan branching enzyme 1)
- Amd1 (adenosylmethionine decarboxylase 1)
- Myot (myotilin)
- Gatc (glutamyl-tRNA amidotransferase subunit C)
- Mlec (malectin)
- Pptc7 (protein phosphatase targeting COQ7)
- Kcnc2 (potassium voltage-gated channel subfamily C member 2)
- Kera (keratocan)
- Ncam1 (neural cell adhesion molecule 1)
- Hira (histone cell cycle regulator)
- Nhlrc2 (NHL repeat containing 2)
- Fcer1a (Fc epsilon receptor Ia)
- Miox (myo-inositol oxygenase)
- Cd226 (CD226 molecule)
- Adgrl2 (adhesion G protein-coupled receptor L2)
- Rbm26 (RNA binding motif protein 26)
- C14h1orf146 (similar to human chromosome 1 open reading frame 146)
- Synj2bp (synaptojanin 2 binding protein)
- Ntrk2 (neurotrophic receptor tyrosine kinase 2)
- Crls1 (cardiolipin synthase 1)
- Adamts12 (ADAM metallopeptidase with thrombospondin type 1 motif, 12)
- Noc3l (NOC3-like DNA replication regulator)
- Zc3h6 (zinc finger CCCH type containing 6)
- Abcd2 (ATP binding cassette subfamily D member 2)
- Malrd1 (MAM and LDL receptor class A domain containing 1)
- Acot8 (acyl-CoA thioesterase 8)
- Pdcd6ip (programmed cell death 6 interacting protein)
- Atp6ap1l (ATPase H+ transporting accessory protein 1 like)
- Eaf1 (ELL associated factor 1)
- Chmp7 (charged multivesicular body protein 7)
- Rbfox2 (RNA binding fox-1 homolog 2)
- Aftph (aftiphilin)
- Ecrg4 (ECRG4 augurin precursor)
- Slc5a7 (solute carrier family 5 member 7)
- Pnisr (PNN interacting serine and arginine rich protein)
- Bco2 (beta-carotene oxygenase 2)
- Oprk1 (opioid receptor, kappa 1)
- Svs6 (seminal vesicle secretory protein 6)
- Cdk2 (cyclin dependent kinase 2)
- Mecom (MDS1 and EVI1 complex locus)
- Lats1 (large tumor suppressor kinase 1)
- Rab30 (RAB30, member RAS oncogene family)
- Arid3a (AT-rich interaction domain 3A)
- Cask (calcium/calmodulin dependent serine protein kinase)
- Osbpl8 (oxysterol binding protein-like 8)
- Rsbn1 (round spermatid basic protein 1)
- Flrt3 (fibronectin leucine rich transmembrane protein 3)
- Spp1 (secreted phosphoprotein 1)
- Ephb1 (Eph receptor B1)
- Fxr2 (FMR1 autosomal homolog 2)
- Clcf1 (cardiotrophin-like cytokine factor 1)
- Dip2c (Dip2 acetate--CoA ligase C)
- Crispld1 (cysteine-rich secretory protein LCCL domain containing 1)
- Vsig10 (V-set and immunoglobulin domain containing 10)
- Gabra1 (gamma-aminobutyric acid type A receptor subunit alpha 1)
- Jag1 (jagged canonical Notch ligand 1)
- Pip5k1b (phosphatidylinositol-4-phosphate 5-kinase type 1 beta)
- Adgrl3 (adhesion G protein-coupled receptor L3)
- Klf7 (KLF transcription factor 7)
- Slc4a11 (solute carrier family 4 member 11)
- Spmap2l (sperm microtubule associated protein 2 like)
- Desi1 (desumoylating isopeptidase 1)
- Plp1 (proteolipid protein 1)
- Papolg (poly(A) polymerase gamma)
- Ddx6 (DEAD-box helicase 6)
- Col13a1 (collagen type XIII alpha 1 chain)
- Ccdc22 (CCC complex scaffolding subunit CCDC22)
- Dio2 (iodothyronine deiodinase 2)
- Sh3kbp1 (SH3 domain-containing kinase-binding protein 1)
- Prima1 (proline rich membrane anchor 1)
- Morc2 (MORC family CW-type zinc finger 2)
- Dmbx1 (diencephalon/mesencephalon homeobox 1)
- Rassf6 (Ras association domain family member 6)

Predicted targets, score 90 to 100 (34):
Tbx22, Ppp2r5e, Tnfrsf11b, Twist1, Adam10, Hivep2, Chchd3, Ccne2, Lrrtm2, Pcdha4, Cfl2, Ash1l, Fbxo11, Tmem252, Slc7a10, Alk, Nova1, Drc2, Cyp20a1, Eif4h, Slc39a8, Ddhd1, Megf9, Mafg, Bola1,
Galnt13, Timm17a, Ces2h, Tmem181, Tmem47, Gskip, Nrn1, Syt4, C8h11orf87

Transcript models since retired from RefSeq, score 80 or more (2):
NM_001106914, NM_001109374

microRNA: rno-miR-130a-5p
